# spinocerebellar ataxia 38

Organism: Saccharomyces cerevisiae S288C
Source: Alliance of Genome Resources disease annotations
Evidence codes: IEA electronic annotation

An autosomal dominant cerebellar ataxia that is characterized by slowly progressive ataxia and nystagmus, presenting in mid-adulthood, and has material basis in mutation to the ELOVL5 gene.

Associated genes (2):
- ELO2 (fatty acid elongase ELO2): implicated via orthology, IEA based on ELOVL5 (Hsa)
- ELO3 (fatty acid elongase ELO3): implicated via orthology, IEA based on ELOVL5 (Hsa)

Identifier: DOID:0050985
Synonyms: ELOVL5-RELATED CONDITION; SCA38; spinocerebellar ataxia type 38
Parent terms: is a autosomal dominant cerebellar ataxia
